# positive regulation of 3'-UTR-mediated mRNA stabilization

Organism: Danio rerio
Source: Gene Ontology annotations
Aspect: biological process
Evidence codes: IEA electronic annotation; ISS sequence or structural similarity

Any process that activates or increases the frequency, rate or extent of 3'-UTR-mediated mRNA stabilization.

Genes annotated directly (3):
- tent4a (terminal nucleotidyltransferase 4A): involved in, IEA
- rbm24a (RNA binding motif protein 24a): involved in, ISS
- tent4b (terminal nucleotidyltransferase 4B): involved in, IEA

Identifier: GO:1905870
Synonyms: positive regulation of 3'-untranslated region-mediated mRNA stabilization; up regulation of 3'-untranslated region-mediated mRNA stabilization; up regulation of 3'-UTR-mediated mRNA stabilization; up-regulation of 3'-untranslated region-mediated mRNA stabilization; up-regulation of 3'-UTR-mediated mRNA stabilization; upregulation of 3'-untranslated region-mediated mRNA stabilization
Parent terms: is a positive regulation of gene expression; is a regulation of 3'-UTR-mediated mRNA stabilization
Regulates: positively regulates 3'-UTR-mediated mRNA stabilization
